Organism: Saccharomyces cerevisiae
Source: YeastEnrichr library GO Biological Process 2018
Set type: genes annotated to a Gene Ontology biological process

Genes (21):
- AI1 (intron-encoded reverse transcriptase aI1)
- CDC13 (telomere-binding protein CDC13)
- EBS1 (Ebs1p)
- EST1 (Est1p)
- EST2 (telomerase reverse transcriptase)
- EST3 (telomerase subunit EST3)
- HEK2 (Hek2p)
- LCD1 (Lcd1p)
- OGG1 (8-oxoguanine glycosylase OGG1)
- POL1 (DNA-directed DNA polymerase alpha catalytic subunit POL1)
- POL3 (DNA-directed DNA polymerase delta POL3)
- POL31 (DNA-directed DNA polymerase delta subunit POL31)
- POL32 (DNA polymerase delta subunit POL32)
- RAD50 (MRX complex DNA-binding subunit)
- RFA1 (replication factor A subunit protein RFA1)
- RFA2 (Rfa2p)
- RFA3 (Rfa3p)
- RIF2 (Rif2p)
- TEL2 (Tel2p)
- TEN1 (Ten1p)
- TOP3 (DNA topoisomerase 3)

Gene list: RNA-dependent DNA biosynthetic process (GO:0006278)
